Organism: Macaca mulatta
Source: Gene Ontology annotations
Aspect: biological process
Evidence codes: IEA electronic annotation

Genes annotated directly (1):
- ACSL3 (acyl-CoA synthetase long chain family member 3): involved in, IEA

GO term: positive regulation of phosphatidylcholine biosynthetic process
Any process that activates or increases the frequency, rate or extent of phosphatidylcholine biosynthetic process.
Identifier: GO:2001247
Synonyms: positive regulation of phosphatidylcholine anabolism; positive regulation of phosphatidylcholine biosynthesis; positive regulation of phosphatidylcholine formation; positive regulation of phosphatidylcholine synthesis
Parent terms: is a positive regulation of phospholipid biosynthetic process; is a regulation of phosphatidylcholine biosynthetic process
Regulates: positively regulates phosphatidylcholine biosynthetic process
